Relations of Homo sapiens RIMKLB in curated interaction databases, through Pathway Commons

RIMKLB interacts with APEX1 (BioGRID) [PMID 28986522]; EGR2 (IntAct/BioGRID) [PMID 21988832]; HNRNPH1 (BioGRID) [PMID 26760575]; POC5 (IntAct) [PMID 35709258]; TNIP2 (BioGRID) [PMID 27609421]; UBC (BioGRID) [PMID 16196087]; XPO1 (BioGRID) [PMID 26673895]; ZBTB2 (BioGRID) [PMID 33301849].